Phenotype: protein activity: increased (ethanol)
Species: Saccharomyces cerevisiae S288C
Database: Saccharomyces Genome Database phenotype annotations
Parent terms: is a protein activity: increased

Genes whose perturbation gives this phenotype (2):
- SIR2 (NAD-dependent histone deacetylase SIR2): null, classical genetics, nonfermentable carbon source, enzymatic activity is increased PMID:23159490
- FAR1 (cyclin-dependent protein serine/threonine kinase inhibiting protein FAR1): overexpression, classical genetics, invertase activity also increased in glucose grown overexpressors PMID:21964263
